Organism: Homo sapiens
Source: Enrichr library PFOCR Pathways 2023
Set type: genes read from a pathway figure of a published paper
Resource: https://pfocr.wikipathways.org/

Genes (20):
- AKT2 (AKT serine/threonine kinase 2)
- CCND1 (cyclin D1)
- CDC37 (cell division cycle 37, HSP90 cochaperone)
- EIF4B (eukaryotic translation initiation factor 4B)
- MAP2K1 (mitogen-activated protein kinase kinase 1)
- MAPK1 (mitogen-activated protein kinase 1)
- MCL1 (MCL1 apoptosis regulator, BCL2 family member)
- MDM2 (MDM2 proto-oncogene)
- MTOR (mechanistic target of rapamycin kinase)
- MYC (MYC proto-oncogene, bHLH transcription factor)
- NR4A1 (nuclear receptor subfamily 4 group A member 1)
- PCK2 (phosphoenolpyruvate carboxykinase 2, mitochondrial)
- PDK1 (pyruvate dehydrogenase kinase 1)
- PTEN (phosphatase and tensin homolog)
- RAF1 (Raf-1 proto-oncogene, serine/threonine kinase)
- RBL2 (RB transcriptional corepressor like 2)
- RPS6 (ribosomal protein S6)
- TSC1 (TSC complex subunit 1)
- TSC2 (TSC complex subunit 2)
- YWHAB (tyrosine 3-monooxygenase/tryptophan 5-monooxygenase activation protein beta)

Gene set: PMC6438423 F4
Study: PMC6438423
